Organism: Homo sapiens
Source: ChEA3 tissue library, upper GI
Content: genes co-expressed with the factor in samples of this tissue

Co-expressed genes (300):
ZNF711, ZNF781, RP11-844G16.1, C1QTNF2, ADGRB3, TEX15, KCNN3, PLAT, FBN2, RP11-848G14.5, ADD3, IQGAP2, ZEB2, ELOA3BP, FIBIN, ZNF644, MARCHF7, NBPF19, LRRC17, CLMP, AKAP12, CYYR1, GDF5-AS1, KIT, ZDHHC17,
PTP4A3, CREBBP, PHF3, WWOX, CH25H, RPSAP46, DDR2, TIFA, FGFR1, MTBP, TRIM5, FBXO3, PIGC, SNCAIP, PUM3, HSFX2, FBXO38, ZC3H11A, RP11-473O4.1, ZMYM4, GPC6, DLC1, CAMK2D, NFIB, SMCHD1,
VPS13B, CYP7A1, PREX2, FAM114A2, PON1, SLC30A4, ZNF730, PBX1, FSTL1, JMJD1C, NOP56P2, MEF2A, HECW2, MTND5P29, ZNF43, MTCYBP19, UVSSA, AKNA, FIP1L1, SEC31A, RPS2P1, LAMA4, HNMT, CRELD1, NPR3,
VCAN, BMPR2, PKN2, DDX17, RP11-465I4.3, COL5A1, AL590762.6, COL14A1, PCDH18, GNPDA2, AIMP1P1, QPRT, FAM135A, NEK1, FOXD4L5, AP000797.2, GPM6B, CDK14, RASA2, FTOP1, BAZ2B, ADCY2, SMCO3, OXR1, AC073657.1,
YJEFN3, KCTD12, RP11-408E1.1, AASS, SEPTIN11, RIT2, TBC1D3P2, CDO1, ZNF816-ZNF321P, SETP2, DDX18P1, BNIP3P33, PPP3CB, FBN1, RHOBTB3, RP11-275I14.2, PLEKHH2, RP11-368M16.3, RDX, DOP1A, NFIA, FAHD1, RP1-6P5.2, ARSB, COG3,
ARHGAP6, RGS17P1, FHIP1B, GUCY1A1, MOCS2, ADPRM, MTRNR2L12, RBM26, SENP6, IRAG1, FBXW12, NRK, RASGEF1A, CDH8, SCARB2, C1orf35, UBBP5, ANO10, USP45, ZFHX4, RIPOR2, SNX25, SESN3, GDNF, CLDN22,
NPHP3, ARGFX, RP11-254G11.1, PARD3, BMPR1B, ADGRL2, PLAGL1, ZFX, OSBPL8, AP000662.9, RP4-740C4.5, PCDHAC2, TRIM60P16, VEZF1, CEP350, TRIM22, ISL2, FBXO17, AC073610.5, MTRNR2L8, SIK3, ZNF462, NPHS1, GULP1, CTC-512J12.7,
COLEC12, EPM2AIP1, UBR3, FERMT2, TEX11, FRG1DP, ANTXR1, RP11-315D13.1, AC008074.1, KLF12, TGFBR3, AP000857.2, RP11-203I16.7, PDE5A, CCDC142, MAP3K12, CLEC3B, PCDHGB3, UBXN2A, MKRN2OS, MMP16, VCPIP1, RP11-758I14.3, RPL12P26, KCNS2,
MFAP4, RPL21P126, SLC35B3, ADAMTS19, RP3-425C14.6, LRBA, BTBD18, STARD9, PROM1, SLC41A2, PCDH9, WNT5A, PRKD1, OR7E121P, RPL30P15, MED13L, TLK2, LUM, GOLGA8J, ACVR1, ROR2, COL3A1, CALD1, RP11-160H12.3, MCC,
OR7E129P, RP11-55K22.2, RP3-477M7.5, ILF2P1, RPL17P50, ZNF134, EEA1, HEPH, RP11-829H16.2, LMO4, ROBO1, PTGR2, UCP3, RP11-7F18.1, VIM, CALCRL, CFL1P5, HPSE, WDR41, BCLAF1, TIMP2, ALG5, SMARCD3, ARID1A, SUSD3,
RP11-123C21.2, DYRK1A, HAL, CTD-2182N23.1, DDX18P5, PWWP2A, PCDHB5, CDH11, LY6G6E, SSTR3, RP11-432M8.18, RP11-366M4.1, RPS15AP40, RPL26P31, C1QL1, BRWD1, GDF10, SETP17, RBPJ, RP11-618P17.4, PCDH7, TMPOP2, PTPRD, FAT4, RP3-432I18.1,
MIB1, GPC3, FBXO25, RP11-254A17.1, MTRNR2L11, GOPC, PDS5B, RP11-274J7.3, CLLU1, SKIC3, NIFKP1, CCDC73, BLTP1, BTAF1, CC2D2A, GOLGA8O, ASZ1, CDH10, POGLUT3, ANKRD36C, FAM180B, XCL1, PCDHB16, STOX2, LAMTOR5P1

Transcription factor: NCOA1 (nuclear receptor coactivator 1)
